Organism: Homo sapiens
Source: Harmonizome dataset HMDB Metabolites of Enzymes
Set type: metabolite
Association: protein-metabolite associations by manual literature curation
Measurement: association by literature curation

Genes (34):
PNLIPRP2, DGAT2, CES1, PNLIPRP1, APOB, APOA1, CPT1A, PNLIP, P4HB, CPT2, CETP, PNPLA4, MGLL, LIPF, PLB1, LPL, MOGAT3, CPT1B, LIPA, APOE, LIPE, LIPG, APOC3, DGAT1, MTTP,
MOGAT2, SLC27A1, LIPC, CEL, CD36, APOA4, MOGAT1, APOA5, PNPLA3

Gene list: TG(20:1(11Z)/22:4(7Z,10Z,13Z,16Z)/22:4(7Z,10Z,13Z,16Z))
Link: http://www.hmdb.ca/metabolites/HMDB50709
